microRNA set: RP11-510H23.1
Species: Homo sapiens
Database: miEAA, NPInter mature

microRNAs (6):
- hsa-miR-551a
- hsa-miR-106a-3p
- hsa-miR-370-3p
- hsa-miR-374a-3p
- hsa-miR-551b-5p
- hsa-miR-374b-3p
